ZNF674 (zinc finger protein 674)
Homo sapiens, ChEA3 tissue library, brain

Content: genes co-expressed with the factor in samples of this tissue

Co-expressed genes (300):
PDE6A, TCF23, GALR1, SHISAL2A, NIBAN3, CTD-2554C21.2, RDH16, RP11-307A17.2, KCNK6, TNFRSF9, TMEM236, F2RL3, PRRG4, HTN1, OLA1P3, AKR1B15, KLRD1, SLFN12L, TCAF2, PARP15, AP002962.1, CYSLTR1, CYP1A2, TECRL, SPATA6L,
ZC3H11D, ADH4, GBP4, KCNE4, LINC02898, PKD1L2, RP11-749H20.3, MCOLN3, CA5A, ALPK1, KIR3DX1, TPH2, SLC5A1, RP11-455G16.1, HCAR1, REXO1L1P, LDHAL6CP, IKZF3, RNF125, POTEC, RP11-153M7.3, GGT6, CTCFL, GADL1, EFCAB3,
FCRL5, AL365202.1, ACSM2B, SLC30A2, C4BPB, CFAP69, PTBP2, LRRC74B, TMEM212, APOL4, FBXO48, CCDC122, MCOLN2, MYOM3, KYNU, SACK1F, ZNF286A, RP1-76C18.1, RP11-568K15.1, UGT1A1, EPPIN, NXNL2, DENND2C, ARHGAP15, SEC14L6,
AMD1P4, ACSM2A, RP11-386I23.1, C1orf56, EYS, SLC22A25, RP11-286N22.8, TMPRSS4, TOGARAM2, CCDC169, LCLAT1, TRA2A, OPRM1, RP11-74M13.4, TIGD1, CA5B, CTC-281F24.3, MDM4, ALG11, TRIM72, GCSAML, ZNF665, CASP14, ATP8B3, POU2AF1,
ADGRE2, NANOG, RP5-1000K24.2, IYD, MARCKSL1P2, RP11-10O17.1, ZNF556, KLHL33, GSG1, CHP2, AP006285.1, AP006285.2, PATE4, HELB, NPFFR1, C4orf36, BSND, SERPINA10, ZBTB8B, RAD52, TOR1AIP2, HSD17B2, UGT2A1, ATP10B, NECTIN4,
SCART1, ZNF793, INTS6, IL12RB1, ZNF814, RGPD5, RP11-526A4.1, DELEC1, TRIM73, CABP4, FOXL2NB, WDPCP, CCDC125, TLCD2, AC156455.2, KCNJ5, ACOT11, ASB3, DYNAP, RASEF, AC008565.1, TMEM33, PGBD4, NCMAP, ZNF562,
ORC4, ANKRD10, NANOGNBP3, ZNF66, GSDMA, HTN3, CCDC38, NCKAP1L, TMPRSS11B, ANKRD20A19P, TRAPPC3L, MMS22L, HNRNPA1P54, ANKLE1, KLF8, SLC25A45, AL023806.1, TMEM182, KCNA7, LYL1, POLR2J3, CCDC150, CATIP, ZNF471, NUDT19,
MGAT4EP, ADGRF1, STRN3, PLIN5, FAM221A, OCLN, RP11-229P13.2, ETNK1, DCLRE1C, EIF4E, RP11-484L7.2, LHFPL5, SH2D3A, FCAR, PHIP, RP1-217P22.2, ASB4, HTRA4, XAF1, CNKSR3, HRG, STAG3L2, ZNF225, SPTLC3, OTUD6A,
SPN, CCL28, C2orf81, PLA2G7, HPSE, LY9, SPIB, SRSF6, TMEM105, OPHN1, ZNF716, USHBP1, PTPN7, CSNK1A1, HERC2P8, GABPB2, GLB1L3, VWA5B1, AC008072.1, SLC14A2, MORC4, HERC2P5, RP11-515E23.1, NUGGC, C5AR2,
ZNF969P, SLC35A3, COLEC11, WTAP, CYSLTR2, AICDA, SCIN, CPN2, WHAMMP3, CLEC7A, RP11-252A24.2, SIGLEC11, FYB2, ITK, C1orf167, WFDC1, ACOXL, MYLK3, GTF2IP7, BTBD19, KLRK1, SHISA9, GIPR, NLRP12, SFT2D2,
VNN3P, ABCA6, MYCBPAP, CYP3A5, DUOX2, ABCC9, ACTR3C, CLN3, CFAP107, CLN5, PCDHA4, KCNG4, RP11-453N18.1, TMC2, BEND2, STK31, TTC22, ASTN2, ERVW-1, CRX, RP11-460G11.2, STAG3L3, RP11-762H8.2, RP1-296G17.3, CRACR2A,
ABCA9, ADGRD2, MDS2, MTO1, TNRC6B, FCRL1, FCN1, AGO3, PAN3, GSTO2, PABPC1P11, PINLYP, SH2D6, CHST12, TEX35, PUS7L, ARL17B, TSPAN10, TMEM40, ZNF774, MIER1, LRRC25, PTGIR, CAPZA1, TLK1
